# Disorder of tendon

Organism: Homo sapiens
Source: DisGeNET, all sources
Class: Disease or Syndrome

Score below 0.1, mostly text-mined (79):
- C4BPA (complement component 4 binding protein alpha)
- MMP1 (matrix metallopeptidase 1)
- PRNP (prion protein (Kanno blood group))
- PRDX2 (peroxiredoxin 2)
- ABCB6 (ATP binding cassette subfamily B member 6 (LAN blood group))
- CARD14 (caspase recruitment domain family member 14)
- MMP3 (matrix metallopeptidase 3)
- TNF (tumor necrosis factor)
- CD44 (CD44 molecule (IN blood group))
- COL5A1 (collagen type V alpha 1 chain)
- VCAN (versican)
- MTOR (mechanistic target of rapamycin kinase)
- IL6 (interleukin 6)
- MMP8 (matrix metallopeptidase 8)
- MMP13 (matrix metallopeptidase 13)
- TAC1 (tachykinin precursor 1)
- TIMP2 (TIMP metallopeptidase inhibitor 2)
- ADAMTS4 (ADAM metallopeptidase with thrombospondin type 1 motif 4)
- MIR29A (microRNA 29a)
- ABO (ABO, alpha 1-3-N-acetylgalactosaminyltransferase and alpha 1-3-galactosyltransferase)
- ACAN (aggrecan)
- AKT1 (AKT serine/threonine kinase 1)
- BGN (biglycan)
- BMP4 (bone morphogenetic protein 4)
- BMP6 (bone morphogenetic protein 6)
- CALCA (calcitonin related polypeptide alpha)
- CAT (catalase)
- CGA (glycoprotein hormones, alpha polypeptide)
- KLF6 (KLF transcription factor 6)
- CCN2 (cellular communication network factor 2)
- CTSK (cathepsin K)
- CTSL (cathepsin L)
- CYP19A1 (cytochrome P450 family 19 subfamily A member 1)
- DCN (decorin)
- ELN (elastin)
- ESR1 (estrogen receptor 1)
- ESR2 (estrogen receptor 2)
- FGF3 (fibroblast growth factor 3)
- FGF10 (fibroblast growth factor 10)
- HMGB1 (high mobility group box 1)
- HPGD (15-hydroxyprostaglandin dehydrogenase)
- TNC (tenascin C)
- IGF1 (insulin like growth factor 1)
- IKBKB (inhibitor of nuclear factor kappa B kinase subunit beta)
- IL1A (interleukin 1 alpha)
- IL1B (interleukin 1 beta)
- IL17A (interleukin 17A)
- KDR (kinase insert domain receptor)
- LMO2 (LIM domain only 2)
- MMP2 (matrix metallopeptidase 2)
- MMP9 (matrix metallopeptidase 9)
- MAPK3 (mitogen-activated protein kinase 3)
- PTGIS (prostaglandin I2 synthase)
- PTK2 (protein tyrosine kinase 2)
- S100A8 (S100 calcium binding protein A8)
- S100A9 (S100 calcium binding protein A9)
- S100A12 (S100 calcium binding protein A12)
- SPP1 (secreted phosphoprotein 1)
- TH (tyrosine hydroxylase)
- THBS2 (thrombospondin 2)
- THBS4 (thrombospondin 4)
- TP53 (tumor protein p53)
- VEGFA (vascular endothelial growth factor A)
- ADIPOQ (adiponectin, C1Q and collagen domain containing)
- ADAMTS3 (ADAM metallopeptidase with thrombospondin type 1 motif 3)
- SEMA4B (semaphorin 4B)
- P3H3 (prolyl 3-hydroxylase 3)
- NT5C2 (5'-nucleotidase, cytosolic II)
- RBFOX2 (RNA binding fox-1 homolog 2)
- IL17B (interleukin 17B)
- NOX4 (NADPH oxidase 4)
- IL20 (interleukin 20)
- FOXP3 (forkhead box P3)
- TRABD (TraB domain containing)
- IL33 (interleukin 33)
- FCRL3 (Fc receptor like 3)
- GDF7 (growth differentiation factor 7)
- MIR148A (microRNA 148a)
- MIR337 (microRNA 337)

UMLS: C0151936
